microRNA set: DDX11
Species: Homo sapiens
Database: miEAA, NPInter mature

microRNAs (3):
- hsa-miR-324-3p
- hsa-miR-615-3p
- hsa-miR-744-3p
